Pathway: Methylenetetrahydrofolate Reductase Deficiency (MTHFRD)
Species: Rattus norvegicus
Database: SMPDB, Enrichment Map gene sets
Identifier: SMP0000340
Note: members projected from human orthologs

Genes (12):
Msrb2 Dnmt1 Cbs Bhmt Msrb3 Mat2a Cth Shmt1 Mthfr Chdh Srm Amd1
